microRNA set: NONMMUG021422
Species: Mus musculus
Database: miEAA, NPInter mature

microRNAs (11):
- mmu-miR-142a-3p
- mmu-miR-186-5p
- mmu-miR-190b-5p
- mmu-miR-323-3p
- mmu-miR-340-5p
- mmu-miR-381-3p
- mmu-miR-485-5p
- mmu-miR-488-3p
- mmu-miR-539-3p
- mmu-miR-543-3p
- mmu-miR-6349
